# regulation of nervous system development (GO:0051960)

Organism: Drosophila melanogaster
Source: FlyEnrichr library GO Biological Process 2018
Set type: genes annotated to a Gene Ontology biological process

Genes (32):
ac, aop, aurA, barc, brat, cwo, dpn, E(spl)m3-HLH, E(spl)m5-HLH, E(spl)m7-HLH, E(spl)m8-HLH, E(spl)mbeta-HLH, E(spl)mdelta-HLH, E(spl)mgamma-HLH, erm, Hey, hry, insc, l(1)sc, Lrrk, mid, N, numb, pnt, Rac1,
Rcc1, sc, Sidpn, stan, unc-104, unk, unpg
